Organism: Homo sapiens
Source: ChEA3 tissue library, upper GI
Content: genes co-expressed with the factor in samples of this tissue

Co-expressed genes (300):
MYRF UNC5CL B4GALNT3 DGKD SGK2 RP11-40A7.2 GATA4 TRIM50 VSIG2 GATA6 SLC26A9 ABCC3 MLPH CBLIF HGD FOXP4 ABCC5 ATP4A FER1L4 TMPRSS2 PNPLA7 SLC60A1 OSBPL7 CAPN13 GPRC5C
TMEM63A DUOX2 VILL RP11-49K24.9 SRRM2 RCC2P6 AKR7A3 INF2 RAP1GAP ASPH LRIG1 CARNS1 HID1 AGR2 ITPR3 ATP6V1G1P4 YBX1P4 ANXA10 YBX1P8 LRP5 PIK3C2G MECOM SIDT2 HMGCS2 VSIG1
CAPN8 FMOD RALGAPA2 TAS2R5 ESRRG SDCBPP1 A4GNT RP11-400G3.5 LENG8 SPDEF CLDN18 ATP4B SLC17A9 SEMA3B FERP1 FARP1 CYSTM1 PLXNB2 ARHGEF28 XYLT2 RNF213 RP11-351O1.4 FEZF2 RGL3 GS1-165B14.2
EPS8L3 PGAM1P7 PRDX3P4 TNRC18P1 STPG3 AC130360.7 MTRNR2L2 NR0B2 NTN4 RNF133 GS1-124K5.12 AC234582.1 SULT1C2 IL17REL EEIG1 MUCL3 IHH SMIM24 AMMECR1LP1 RP11-20I23.1 RP11-430H12.2 PTPRH CTSE ADH1C CYP2AB1P
KIF12 UBE2U NANOGP7 KCNA10 BRCC3P1 EPN1 ERN2 CFB RP11-57K17.1 CCKAR FMO5 HMGB1P14 ACACB PHB1P6 CCNL2P1 POU5F1P4 COQ8A RP4-593M8.1 PGA4 RP11-155G15.3 MUC6 RTEL1P1 C21orf140 SGSM3 GS1-259H13.7
HIP1R KRTAP5-1 RP11-474L23.3 GCNT1 SLC9A3 ORM2 AC006116.27 MUC5AC KCNJ16 DNM2 STARD10 KCNQ1 KNOP1P2 RP11-797H7.1 CA9 ATN1 SULT1C2P2 SLC4A4 FP325331.1 TPM3P1 MYO15B UBR4 SNRPGP4 RP11-407N17.3 PI4KA
MMP15 PRR15L OR10AD1 FAM20A PAICSP5 RP4-620E11.4 SERPINA4 RP11-216L13.16 NBEAL2 AP1G2 ARFGEF3 MGRN1 NANOGP4 RP13-128O4.3 OR2A15P RP11-187E13.3 BMP2 ZKSCAN7P1 NLRP9 PNMT PSCA KIF13B ENPP7P6 TMEM185AP1 DPPA3P1
MPPE1P1 RP11-475E11.2 RP1-302D9.5 RP1-138B7.6 RP1-93L7.4 AWAT1 RP11-156P1.2 AC016292.3 CTA-313A17.5 RP11-346E8.1 RP11-613M5.1 CTD-2550O8.5 SIK3 AQP7P1 CH17-333M13.1 RP11-750I4.2 RAB17 FA2H FGD4 KCNS1 CTC-490E21.13 MLLT6 NPM1P47 OR13E1P RP11-472I20.6
RP11-402J7.2 TFF2 SLC12A7 RBMXL2 EGLN3P1 GMDS CHAD HMGN1P17 CABIN1 YBX1P7 AC255093.2 RP11-359B20.1 BRWD1P2 TSPAN8 FAM107B OR1C1 PRPF38AP2 MTND4P14 SEL1L3 RP11-351O2.2 AC003080.4 RP5-862P8.2 PSMC1P8 SRCAP RP11-402P6.9
GTF2A1L OR2AJ1 AL358113.1 WDR6 RNF138P1 NBPF12 HMGB3P32 AC121251.1 MST1R RPL31P15 TXNIP RP11-757F18.3 GGT3P LMTK1 RP11-72K17.1 CICP23 BAHCC1 MAGI1 ZNF33BP1 HPN SLC41A2 TBC1D28 TRAV18 TOP3B CLIC6
HNRNPH1P3 RP11-416N13.1 PGAP6 RANP8 ACADVL CTB-133G6.1 HNRNPA3P15 CTB-179I1.3 PGA3 KMT2D EML2 ST6GALNAC1 KCNN4 ASTL PGA5 COX5BP3 HMGB1P44 FOXA3 FOXA1 FZD5 ACER2 RP1-182O16.2 CDCA4P4 AL034550.1 OR7E117P
RP11-420K10.1 A3GALT2 VPS26AP1 CYP3A5 KRT89P SLC49A3 RP5-1049G16.4 RP11-927P21.8 RP11-379K17.9 RP11-533K9.3 RP11-576N17.3 GALNT6 PHB1P5 RP11-382D8.3 TUBAP4 FOXD4L6 CAP2P1 KMT2C RP1-224A6.8 SF3A3P1 GCSHP4 RSPH6A CTD-2522B17.8 STMN1P1 LRRN4

Transcription factor: PRDM16 (PR/SET domain 16)
